# CD8alpha-positive Thymic Conventional Dendritic cell - Thoracic Thymus

Organism: Homo sapiens
Source: Enrichr library HuBMAP ASCTplusB augmented 2022
Set type: marker genes of a cell type
Resource: https://hubmapconsortium.github.io/ccf-asct-reporter/

Genes (109):
ADAM28, ADGRG2, ANKRD33B, BANK1, BATF3, BLNK, C1orf54, CCL22, CD163, CD68, CD74, CD79B, CD83, CDK14, CIITA, CLEC17A, CLEC7A, CLEC9A, CLIC2, CLNK, CNTNAP2, CPNE8, CPVL, CREG1, CRIPTO,
CSF1R, CSF2RA, CSF2RB, CTSH, CTSV, CX3CL1, CYBB, DNASE1L3, DOC2B, DOK3, DSG3, ENTPD1, ESAM, FAS, FCGR2B, FCRL2, FGD2, FPR1, GATM, GBGT1, GPNMB, HDAC9, HLA-DMA, HLA-DMB, HLA-DOA,
HLA-DOB, HLA-DPA1, HLA-DPB1, HLA-DQA1, HLA-DQB1, HLA-DRA, HLA-DRB1, ICAM1, ICOSLG, IFI27, IFI30, IFNLR1, IGSF6, IRF8, ITGAM, LAT2, LGALS2, LILRA2, LILRB4, LILRB5, LY86, LYL1, LYZ, MACROD2, MCOLN2,
MGAT3, MILR1, MOB3B, MRO, MS4A1, MS4A6A, MS4A7, MZB1, NAPSB, NCCRP1, NCF2, NFAM1, NPC2, PDLIM1, PEMT, PTAFR, RAPGEF5, RASGRP4, RGCC, RUBCNL, SHE, SLC12A3, SLCO2B1, SLCO5A1, SNX22,
SPI1, SPIB, TCF4, TLR10, TLR6, TMEM150C, TSPAN33, TYMP, WDFY4
